Curated Gene Ontology annotations of one organism
Evidence codes: EXP inferred from experiment; IDA direct assay; IMP mutant phenotype; IPI physical interaction; ISS sequence or structural similarity

cell outer membrane (cellular component, GO:0009279)
- ompF (Outer membrane porin F): located in, ISS
- ompC (Outer membrane porin C): located in, EXP PMID:2543631
- ompD (Outer membrane porin OmpD): located in, EXP PMID:2543631
- invH (SPI-1 type 3 secretion system pilotin): located in, ISS
- tamA (Translocation and assembly module subunit TamA): located in, ISS

cytoplasm (cellular component, GO:0005737)
- ompR (DNA-binding dual transcriptional regulator OmpR): located in, ISS
- rng (Ribonuclease G): located in, ISS
- sctL1 (SPI-1 type 3 secretion system stator protein): located in, ISS
- ampD (1,6-anhydro-N-acetylmuramyl-L-alanine amidase AmpD): located in, ISS

extracellular region (cellular component, GO:0005576)
- sipA (Cell invasion protein SipA): located in, IDA PMID:25486861
- sseK1 (Protein-arginine N-acetylglucosaminyltransferase SseK1): located in, ISS
- sseK3 (Protein-arginine N-acetylglucosaminyltransferase SseK3): located in, EXP PMID:21445262
- sseK2 (Protein-arginine N-acetylglucosaminyltransferase SseK2): located in, ISS
- sctB1 (SPI-1 type 3 secretion system translocon protein SctB): located in, EXP PMID:7608068

host cell (cellular component, GO:0043657)
- sseK3: part of, IDA PMID:21445262

host cell Golgi apparatus (cellular component, GO:0044177)
- sseK3: part of, IDA PMID:32974215; part of, IDA PMID:32504010; part of, IDA PMID:32432056
- sseK2: part of, IDA PMID:32974215; part of, IDA PMID:32432056

host cell cytoplasm (cellular component, GO:0030430)
- sseK1: part of, IDA PMID:32432056

host cell membrane (cellular component, GO:0033644)
- sctB1: located in, ISS

phagocytic vesicle (cellular component, GO:0045335)
- sctB1: located in, IMP PMID:22190682

plasma membrane (cellular component, GO:0005886)
- envZ (Sensor histidine kinase EnvZ): located in, ISS
- timP (Toxic protein TimP): located in, EXP PMID:33172998
- tamB (Translocation and assembly module subunit TamB): located in, ISS
- aroP (Aromatic amino acid transport protein AroP): located in, ISS

ATP hydrolysis activity (molecular function, GO:0016887)
- ssaN (protein-secreting ATPase): enables, IDA PMID:20140193

DNA binding (molecular function, GO:0003677)
- ssrB (Two-component response regulator): enables, IDA PMID:21059960

N-acetylmuramoyl-L-alanine amidase activity (molecular function, GO:0008745)
- ampD: enables, ISS

alpha,alpha-trehalose-phosphate synthase (UDP-forming) activity (molecular function, GO:0003825)
- otsA (Trehalose-6-phosphate synthase): enables, ISS

endopeptidase activity (molecular function, GO:0004175)
- gtgE (Bacteriophage encoded virulence factor): enables, IDA (has input UniProtKB:O14966) PMID:22042847

identical protein binding (molecular function, GO:0042802)
- srcA (Type III secretion system effector chaperone): enables, IPI with UniProtKB:A0A0H3NDF5 PMID:20140193
- sctB1: enables, IPI with UniProtKB:E1WAC8 PMID:18005098

lipid binding (molecular function, GO:0008289)
- sseK3: enables, IDA PMID:32504010

manganese ion binding (molecular function, GO:0030145)
- sseK1: enables, IDA PMID:30327479
- sseK3: enables, IDA PMID:29449376
- sseK2: enables, IDA PMID:30327479

protein binding (molecular function, GO:0005515)
- sifA (Type III secretion system effector protein-necessary for Sif formation and maintaining the SCV. Has GAP activity): enables, IPI with UniProtKB:Q969F9 PMID:31611645; enables, IPI with UniProtKB:Q9UPZ3 PMID:31611645
- cpxA (histidine kinase): enables, IPI with UniProtKB:A0A0H3NK16 PMID:21472855
- ptsN (Nitrogen regulatory protein): enables, IPI with UniProtKB:A0A0H3NKV1 PMID:21059960
- ssrB: enables, IPI with UniProtKB:A0A0H3NI89 PMID:21059960
- sipA: enables, IPI with UniProtKB:Q96FX8 PMID:25486861
- lpxO (Aspartyl/asparaginy/proline hydroxylase domain-containing protein): enables, IPI with UniProtKB:A0A0H3NHZ2 PMID:23302685
- sseL (Deubiquitinase SseL): enables, IPI with UniProtKB:A0A0H3NDF5 PMID:20140193; enables, IPI with UniProtKB:P22059 PMID:21566117
- sopB (Inositol phosphate phosphatase SopB): enables, IPI with UniProtKB:P60953 PMID:21566117
- sscA (Type III secretion system chaperone protein): enables, IPI with UniProtKB:A0A0H3NB70 PMID:24090070
- ssaN: enables, IPI with UniProtKB:A0A0H3NDF5 PMID:20140193; enables, IPI with UniProtKB:A0A0H3NKV4 PMID:19767440
- sseBb (Enhanced serine sensitivity protein): enables, IPI with UniProtKB:A0A0H3NKV4 PMID:19767440
- ssaE (Type III secretion system protein): enables, IPI with UniProtKB:A0A0H3NB84 PMID:19767440; enables, IPI with UniProtKB:A0A0H3NPR5 PMID:19767440
- sseC (Translocator protein BipB-like C-terminal domain-containing protein): enables, IPI with UniProtKB:A0A0H3NG86 PMID:24090070
- srcA: enables, IPI with UniProtKB:A0A0H3NDF5 PMID:20140193; enables, IPI with UniProtKB:A0A0H3NB84 PMID:20140193; enables, IPI with UniProtKB:A0A0H3NDL6 PMID:20140193
- ygiW (Protein YgiW): enables, IPI with UniProtKB:A0A0H3NVJ7 PMID:23302685
- fliC (Flagellin): enables, IPI with UniProtKB:Q6R5P0 PMID:23101627; enables, IPI with UniProtKB:Q9JLF7 PMID:23101627
- sspH2 (E3 ubiquitin-protein ligase SspH2): enables, IPI with UniProtKB:O43684 PMID:21566117; enables, IPI with UniProtKB:Q9Y2Z0 PMID:21566117; enables, IPI with UniProtKB:Q9SUR9 PMID:23935490
- sctB1: enables, IPI with UniProtKB:O35250 PMID:20579884; enables, IPI with UniProtKB:Q9UPT5 PMID:20579884; enables, IPI with UniProtKB:Q96KP1 PMID:20579884
- cpxR (Transcriptional regulatory protein CpxR): enables, IPI with UniProtKB:A0A0H3NUZ2 PMID:21472855

protein dimerization activity (molecular function, GO:0046983)
- srcA: enables, IPI with UniProtKB:A0A0H3NDF5 PMID:20140193

protein histidine kinase activity (molecular function, GO:0004673)
- envZ: enables, ISS

protein-arginine N-acetylglucosaminyltransferase activity (molecular function, GO:0106362)
- sseK1: enables, IDA PMID:32432056; enables, IDA (has input UniProtKB:Q15628; has input UniProtKB:Q3U0V2; part of symbiont-mediated perturbation of host programmed cell death) PMID:30902834; enables, IDA PMID:30327479
- sseK3: enables, IDA (has input UniProtKB:Q92928; has input UniProtKB:Q9H0U4; has input UniProtKB:P61020; has input UniProtKB:P51148; has input UniProtKB:P20339) PMID:32974215; enables, IDA PMID:32432056; enables, IDA (has input UniProtKB:Q15628; part of symbiont-mediated suppression of host NF-kappaB cascade) PMID:29449376
- sseK2: enables, IDA PMID:30327479; enables, IDA (part of symbiont-mediated perturbation of host intracellular transport; has input UniProtKB:Q92928; has input UniProtKB:Q9H0U4; has input UniProtKB:P62820) PMID:32974215

syntaxin binding (molecular function, GO:0019905)
- sctB1: enables, IPI with UniProtKB:Q9JKK1 PMID:22190682

actin filament organization (biological process, GO:0007015)
- sctB1: involved in, IMP (occurs in macrophage) PMID:22190682

negative regulation of DNA binding (biological process, GO:0043392)
- ptsN: involved in, IDA (has input UniProtKB:A0A0H3NKV1) PMID:21059960

negative regulation of gene expression (biological process, GO:0010629)
- ptsN: involved in, IMP (has input UniProtKB:A0A0H3NKV1) PMID:21059960

positive regulation of neutrophil chemotaxis (biological process, GO:0090023)
- sipA: involved in, IMP PMID:25486861

positive regulation of protein localization (biological process, GO:1903829)
- sctB1: involved in, IMP PMID:27078059

protein localization to Golgi apparatus (biological process, GO:0034067)
- sctB1: involved in, IMP (occurs in macrophage) PMID:22190682

proteolysis (biological process, GO:0006508)
- gtgE: involved in, IDA (has input UniProtKB:O14966; part of biological process involved in interspecies interaction between organisms) PMID:22042847

regulation of entry of bacterium into host cell (biological process, GO:2000535)
- sctB1: involved in, IMP (occurs in macrophage) PMID:22190682

regulation of protein localization (biological process, GO:0032880)
- sctB1: involved in, IMP (occurs in macrophage; has input UniProtKB:P11438) PMID:22190682; involved in, IMP (occurs in macrophage; has input UniProtKB:Q9JKK1) PMID:22190682

symbiont-mediated perturbation of host programmed cell death (biological process, GO:0052040)
- sseK3: involved in, IDA PMID:28522607

symbiont-mediated stabilization of host tight cell-cell junction (biological process, GO:0098864)
- avrA (Type III secretion system effector protein-regulator of Salmonella-induced inflammatory response): involved in, IMP PMID:25838979

symbiont-mediated suppression of host apoptosis (biological process, GO:0033668)
- sseK1: involved in, EXP PMID:28069818

translocation of peptides or proteins into host (biological process, GO:0042000)
- ssrB: involved in, IMP PMID:20140193

Organism: Salmonella enterica subsp. enterica serovar Typhimurium str. SL1344
